Organism: Homo sapiens
Source: Harmonizome dataset Pathway Commons Protein-Protein Interactions
Set type: interacting protein
Association: protein-protein associations from low-throughput or high-throughput protein-protein interaction data
Measurement: association by data aggregation

Genes (321):
UBR5, CDKN1A, KDM1A, JUP, HSPB1, GANAB, PPP2R2D, PCK2, GAPDH, G6PD, ECPAS, CLIC1, PGM2, RNF126, HSP90B1, NUMA1, MOGS, SPTAN1, TPM1, RPS14, HSPA5, SHMT2, HADHB, SIN3A, DYNC1H1,
TXN, TRAF1, HNRNPK, MTHFD1, HSPA8, XPO5, PRKDC, CTSD, PSMB2, PSMC6, FLNB, PRDX2, NMRAL1, FLNA, H2AX, PRKAR2A, SYNCRIP, ATIC, CNOT8, TNFSF12, DDX24, UBR4, TRAF2, PGK1, PJA1,
BZW1, HSPA1B, TRIM63, ETFA, NFKB2, TRIM25, NME1, HYOU1, DHX29, ABAT, NPM1, UBA1, RPS7, TRIM28, RPS19, FASN, USP9X, CSE1L, ACTN4, ARPC4, KPNB1, GARS1, COPA, KRT77, NIF3L1,
SMAD2, RACK1, TRAF3, NSDHL, RPL18, CTTN, RAN, TRIM54, DTD1, CAD, STAMBP, RNF2, CASP14, TRIM55, UBE2V2, RUVBL1, UBE2D2, TUBB, CNDP2, LDHA, WDR82, RPL31, HSP90AA1, TRAP1, DDX23,
RNF128, SLC3A2, USP21, PFKP, ALDOA, ANXA1, SUMO2, ATP2A2, TUBB4B, CAND1, SMAD3, INPP4B, MARK2, ENO1, PSMA7, VPS45, HSPE1, ECT2, PRDX1, TKT, HNRNPA2B1, UBE2D3, PRDX3, ACTN1, ANP32B,
EEF2, CUL3, PRDX6, IKBKG, HDHD5, PSMC1, EEF1G, RTCB, TUBB3, DCAF7, UBE2N, KRT8, TUBA1A, WDR1, RAB7A, DSTN, HSPH1, XRCC5, MCM5, YWHAB, SSBP1, UBA52, CDK2, SMAD4, FIS1,
HSPD1, SEC23A, IDH2, FUS, KRT18, P4HB, RBCK1, UGDH, SF3B1, RPS27A, PKLR, TUBA1C, RFFL, TPI1, ACAD9, NEDD8, EBNA1BP2, PRXL2A, MYH9, YWHAZ, ALDOC, MDH2, PFKL, ZNFX1, PDIA3,
YBX1, TAGLN2, PSMD6, IQGAP1, IDH1, GPI, PCBP1, ACLY, EIF4A1, SYNE1, DNM1L, RAB10, CFL1, MDM2, CDC73, STAMBPL1, KRT19, COPG1, MYH10, PUS1, RAB1A, TANK, IPO7, TIMM44, TUBA3C,
TNPO2, MAVS, MCC, CLTC, HSP90AB1, PSMD2, ANXA2, UBE2D1, YWHAE, XRCC6, SKIC8, EEF1A1, ANP32A, TSC22D1, TAB1, ACO2, KRT10, ASNS, DSP, GTF3C4, RPS24, TNIK, NACA, PHGDH, HSPA9,
RPS16, PSMA5, EIF1B, TUBB2A, NAT10, TUBB1, ARHGAP1, PCNA, OPA1, OXSR1, RNF31, TUBA1B, MSH2, NHERF1, RHOA, USP15, USP28, UBE2E1, USP7, RPS25, TMED10, GH1, NPEPPS, IKBKE, ESYT1,
TP53, SUMO1, DDX5, PFN1, TRAF6, ANXA7, ARF1, PKM, TTR, PRKAB1, UBE2L3, UBC, UBE2V1, PRPF8, GOT1, ATG5, ABCF1, EEF1A2, NME2, CDK5, DAGLB, USP8, FERMT2, AARS1, PYGB,
DHX9, ACTB, UBE2S, MED14, VCL, RPLP0, SEC22B, HUWE1, DCPH1, KYNU, OTUD6B, APEX1, ESR1, RPS11, DDX3X, CPNE7, ACTC1, AP3D1, PLCB3, HADHA, RAP2C, ACAA1, SARS1, ATP5F1B, PDIA4,
PABPC1, BIRC2, FKBP1A, CLTCL1, RPS10, VHL, BIRC3, TMX1, SMAD9, EIF4A3, EIF4G3, HEBP2, RPS2, DDX54, CS, CCT7, EZR, GSN, YBX3, VCP, AHNAK

Set: OTUB1
OTU deubiquitinase, ubiquitin aldehyde binding 1. The product of this gene is a member of the OTU (ovarian tumor) superfamily of predicted cysteine proteases. The encoded protein is a highly specific ubiquitin iso-peptidase, and cleaves ubiquitin from branched poly-ubiquitin chains but not from ubiquitinated substrates. It interacts with another ubiquitin protease and an E3 ubiquitin ligase that inhibits cytokine gene transcription in the immune system. It is proposed to function in specific ubiquitin-dependent pathways, possibly by providing an editing function for polyubiquitin chain growth. Alternative splicing results in multiple transcript variants. [provided by RefSeq, Jul 2008] (NCBI Entrez Gene Database, 55611)
Link: http://www.ncbi.nlm.nih.gov/gene/55611
